POLR2A endothelial cell of umbilical vein hg19 (part 2 of 2)
Homo sapiens, Enrichr library ENCODE TF ChIP-seq 2015

Set type: target genes near binding peaks of a transcription factor in ChIP experiments
Resource: http://genome.ucsc.edu/ENCODE/downloads.html

Genes, continued:
MPRIP, MPST, MPV17, MPV17L2, MPZL1, MPZL3, MRFAP1, MRGBP, MRI1, MRM2, MRM3, MROH6, MRPL1, MRPL11, MRPL12, MRPL15, MRPL22, MRPL24, MRPL27, MRPL30, MRPL33, MRPL35, MRPL37, MRPL39, MRPL40,
MRPL44, MRPL45P2, MRPL47, MRPL49, MRPL50, MRPL52, MRPL55, MRPL58, MRPL9, MRPS10, MRPS15, MRPS16, MRPS17, MRPS18C, MRPS21, MRPS24, MRPS27, MRPS31, MRPS34, MRPS6, MRPS7, MRPS9, MRTO4, MSANTD2, MSH6,
MSMO1, MSRB1, MSTO2P, MSX1, MT1E, MT1X, MT2A, MTA2, MTAP, MTCH1, MTCL2, MTERF1, MTF2, MTG2, MTHFD2L, MTHFR, MTHFSD, MTMR1, MTMR10, MTMR11, MTMR2, MTREX, MTRF1L, MTRFR, MTRR,
MTSS1, MTX1, MVB12B, MXD1, MXD3, MXI1, MXRA7, MYADM, MYBL2, MYCT1, MYH10, MYL12B, MYLIP, MYLK, MYNN, MYO10, MYO18A, MYO1E, MYO5C, MYO6, MYO9A, MYRF, MYSM1, MZT1, MZT2B,
N4BP2, NAA16, NAA20, NAA25, NAA30, NAA35, NAA38, NAA40, NAA60, NAB1, NACA, NAE1, NAGK, NANP, NANS, NAP1L5, NARS1, NAT10, NAT9, NAV1, NBAS, NBEA, NBEAL1, NBR1, NCAPG,
NCBP1, NCBP2, NCEH1, NCK1, NCKAP5, NCKAP5L, NCLN, NCOA3, NCOR1, NCSTN, NDC80, NDE1, NDEL1, NDFIP1, NDRG1, NDRG4, NDUFA1, NDUFA12, NDUFA13, NDUFA2, NDUFA5, NDUFA7, NDUFAF1, NDUFAF2, NDUFAF5,
NDUFAF6, NDUFAF7, NDUFB1, NDUFB10, NDUFB11, NDUFB5, NDUFB6, NDUFB8, NDUFB9, NDUFS1, NDUFS6, NDUFV3, NECAB3, NECAP1, NECTIN2, NEDD1, NEDD8, NEDD8-MDP1, NEIL2, NEIL3, NEK1, NEK10, NEK8, NEK9, NELFCD,
NENF, NEU1, NEU3, NEXN, NFATC2IP, NFE2L1, NFKB2, NFKBIL1, NFX1, NFYA, NGFR, NGRN, NHERF1, NHLRC1, NHLRC2, NHLRC4, NIBAN3, NICOL1, NIF3L1, NIFK, NIN, NIP7, NIPBL, NIT2, NKIRAS2,
NKTR, NLE1, NLGN3, NLK, NLN, NLRP1, NMD3, NME1-NME2, NME5, NMI, NMNAT1, NMRK1, NMT2, NOA1, NOAZFP, NOC2L, NOC3L, NOD1, NOL10, NOL11, NOL4L, NOL6, NOL8, NOL9, NOLC1,
NOM1, NOP14, NOP2, NOP53, NOP56, NOP58, NOPCHAP1, NOSIP, NOTCH2NLA, NPAS2, NPAT, NPB, NPC1, NPHP1, NPHP4, NPPC, NPR1, NPRL3, NPTN, NPTX1, NPTX2, NPTXR, NQO1, NR1H2, NR2F1,
NR2F1-AS1, NR3C2, NRBP1, NRCAM, NRDC, NRF1, NRP2, NRROS, NSF, NSMCE3, NSMF, NSRP1, NSUN3, NSUN5P1, NSUN6, NT5C2, NT5C3A, NT5DC3, NT5M, NUAK1, NUB1, NUBP1, NUBPL, NUCB2, NUCLEOLIN,
NUDCD3, NUDT1, NUDT11, NUDT15, NUDT16, NUDT2, NUDT4, NUDT4B, NUFIP1, NUFIP2, NUP133, NUP153, NUP155, NUP188, NUP214, NUP43, NUP54, NUP58, NUP62, NUP85, NUP88, NUP93, NUP98, NUSAP1, NXF1,
NXN, NXT1, OAF, OAS1, OASL, OAT, OAZ1, OAZ2, OCRL, ODC1, OFD1, OGA, OGDHL, OGT, OLA1, OLFML2B, OLMALINC, OPA1, OPA3, ORC2, ORC3, ORC4, ORC5, ORMDL1, ORMDL2,
ORMDL3, OSBP, OSBPL11, OSBPL2, OSBPL6, OSBPL7, OSBPL8, OSER1, OSGEP, OST4, OTUD3, OTUD5, OTUD6B, OTULIN, OXLD1, OXSM, P4HA2, PABIR1, PABIR3, PABPC1, PABPC1L, PABPC4L, PACRGL, PACSIN2, PAF1,
PAFAH1B1, PAGR1, PAICS, PAK1IP1, PAK4, PALS1, PAN2, PANK3, PANX1, PANX2, PAOX, PAPOLA, PAPOLG, PAQR3, PARD6G, PARG, PARK7, PARN, PARP1, PARP10, PARP14, PARPBP, PATL1, PAXBP1, PAXBP1-AS1,
PBDC1, PBK, PBRM1, PBXIP1, PCBP1-AS1, PCCA, PCDH10, PCDH17, PCDH19, PCDHGA11, PCGF3, PCIF1, PCLAF, PCM1, PCNA-AS1, PCNP, PCNT, PCNX2, PCNX4, PCOTH, PCSK5, PCYOX1, PDAP1, PDCD2, PDCD2L,
PDCD4, PDCD6, PDCD6IP, PDCL3, PDE10A, PDE12, PDE7B, PDGFB, PDGFD, PDIA3, PDIA4, PDK1, PDLIM7, PDP1, PDPK1, PDZD11, PEBP1, PECR, PELI1, PELI2, PER1, PES1, PET100, PET117, PEX10,
PEX14, PEX5, PFAS, PFDN1, PFDN5, PFKFB3, PGAM5, PGAP2, PGBD1, PGBD4, PGD, PGGHG, PGGT1B, PGPEP1, PGRMC1, PGS1, PHB2, PHETA1, PHETA2, PHF10, PHF20L1, PHF21A, PHLDA2, PHOSPHO2, PHOSPHO2-KLHL23,
PHYH, PI4K2B, PI4KA, PIAS2, PIBF1, PICK1, PIERCE1, PIGG, PIGH, PIGK, PIGL, PIGM, PIGT, PIGX, PIGY, PIK3C3, PIK3CA, PIK3R4, PILRB, PIM3, PIP4K2A, PIP4K2C, PIP5K1C, PISD, PITHD1,
PITPNB, PJA1, PJVK, PKD2, PKD2L2, PKIA, PKN1, PKN2, PLA2G3, PLA2G4C, PLA2R1, PLAAT3, PLAGL2, PLBD2, PLCG2, PLCL2, PLD2, PLD6, PLEC, PLEKHA3, PLEKHA8P1, PLEKHF1, PLEKHG3, PLEKHG4, PLEKHH3,
PLEKHM2, PLEKHM3, PLEKHO1, PLEKHO2, PLIN2, PLK3, PLOD1, PLOD2, PLOD3, PLPBP, PLPP6, PLPP7, PLRG1, PLSCR4, PLVAP, PLXNA3, PM20D2, PMAIP1, PMEL, PMF1, PMF1-BGLAP, PML, PMPCA, PMPCB, PMS1,
PMS2P3, PMS2P4, PMS2P5, PMVK, PNMA8A, PNN, PNRC2, POC1A, POFUT1, POFUT2, POFUT4, POGK, POGLUT2, POLA2, POLDIP2, POLE, POLE3, POLG, POLH, POLK, POLL, POLQ, POLR1A, POLR1C, POLR1E,
POLR1F, POLR1H, POLR2A, POLR2C, POLR2D, POLR2F, POLR2G, POLR2I, POLR2J, POLR2J4, POLR2K, POLR3C, POLR3D, POLR3GL, POLR3H, POM121C, POMT1, POMZP3, PON2, POP1, POP4, POP5, POR, PORCN, POU2F3,
POU3F1, PPA1, PPARD, PPCS, PPDPF, PPFIA1, PPFIBP1, PPIB, PPIE, PPM1B, PPM1D, PPM1E, PPP1CA, PPP1CB, PPP1CC, PPP1R12A, PPP1R13B, PPP1R2, PPP1R2B, PPP1R35, PPP1R3C, PPP1R7, PPP1R8, PPP2CB, PPP2R1B,
PPP2R2A, PPP2R3C, PPP2R5C, PPP3CB, PPP3CC, PPP4C, PPP4R1, PPP4R1L, PPP4R2, PPP4R3B, PPP5C, PPP6C, PPTC7, PPWD1, PQBP1, PRAF2, PRDM1, PRDM10, PRDM10-DT, PRDX2, PRECSIT, PRELID2, PRELID3B, PREP, PREX1,
PRH1-PRR4, PRKAA1, PRKAG1, PRKCA, PRKCH, PRKD2, PRKRA, PRMT2, PRMT3, PRMT6, PRMT7, PRMT9, PROSER2, PRP4K, PRPF18, PRPF3, PRPF38A, PRPF38B, PRPF39, PRPF4, PRPF6, PRPSAP2, PRR14, PSIP1, PSKH1,
PSMA3, PSMA3-AS1, PSMA4, PSMA6, PSMA7, PSMB1, PSMB7, PSMC1, PSMC3IP, PSMC5, PSMC6, PSMD14, PSMD2, PSMD5, PSMD6, PSMD7, PSMD8, PSMD9, PSME3IP1, PSMG1, PSMG3, PSMG3-AS1, PSPC1, PSPH, PTAR1,
PTBP1, PTCD3, PTDSS1, PTDSS2, PTER, PTGES3, PTGR1, PTGR2, PTK2, PTMA, PTMS, PTPDC1, PTPN13, PTPN14, PTPN18, PTPN23, PTPRB, PTPRJ, PTPRK, PTPRM, PTPRS, PTRH2, PTRHD1, PTS, PTTG1,
PUDP, PUF60, PUM3, PURB, PUS7, PVT1, PWP2, PXDN, PYGL, QARS, QPCTL, QRSL1, QSOX1, QSOX2, QTRT1, R3HDM4, RAB10, RAB12, RAB18, RAB1A, RAB22A, RAB24, RAB28, RAB29, RAB2B,
RAB33A, RAB33B, RAB3C, RAB3D, RAB3GAP1, RAB3GAP2, RAB3IL1, RAB4A, RAB5A, RAB8A, RAB9A, RABEPK, RABGAP1, RABGAP1L, RABGEF1, RABGGTB, RABL2A, RABL2B, RABL3, RAC1, RAD17, RAD21L1, RAD23A, RAD23B, RAD51C,
RAD54B, RAET1K, RAF1, RALBP1, RALGAPA1, RALGAPA2, RALGPS2, RAMAC, RAMP2, RANBP2, RAP1B, RAPH1, RARA, RARS1, RARS2, RASD1, RASGRP3, RASSF8, RB1, RB1CC1, RBAK, RBAK-RBAKDN, RBBP4, RBBP6, RBBP7,
RBBP9, RBKS, RBM10, RBM17, RBM18, RBM22, RBM23, RBM25, RBM26-AS1, RBM33, RBM34, RBM38, RBM39, RBM4, RBM45, RBM4B, RBM6, RBM8A, RBMS2, RBMX2, RBMXL1, RBP1, RBPMS2, RBSN, RC3H2,
RCAN3AS, RCC1L, RCE1, RCHY1, RDX, RECQL, RECQL5, REL, REL-DT, RELB, RELL2, RELT, REPIN1, REPS1, RERE, RETSAT, REV3L, REXO1, REXO4, RFC1, RFC3, RFC5, RFK, RFPL3, RFT1,
RFTN1, RFWD3, RFX1, RFX2, RFXAP, RGS11, RGS2, RHBDD1, RHBDF1, RHNO1, RHOA, RHOD, RHOV, RHPN1-AS1, RIDA, RIMKLB, RIMOC1, RIMS3, RIN3, RINL, RINT1, RIOX2, RIPK2, RLF, RMI2,
RMND5A, RNASE1, RNASEH1, RNASEH1-DT, RNASEH2A, RNASET2, RND1, RNF10, RNF11, RNF113A, RNF114, RNF115, RNF126, RNF135, RNF139, RNF141, RNF145, RNF149, RNF168, RNF169, RNF170, RNF181, RNF185, RNF19A, RNF19B,
RNF20, RNF207, RNF212, RNF24, RNF25, RNF32, RNF32-DT, RNF34, RNF7, RNFT1, RNMT, RNPC3, RNU12, RNU4ATAC, RO60, ROCK1, ROR1, RP9, RPAIN, RPAP2, RPAP3, RPF2, RPL10A, RPL12, RPL13,
RPL13A, RPL13AP5, RPL14, RPL18, RPL18A, RPL19, RPL21, RPL21P28, RPL22L1, RPL23, RPL23A, RPL23AP7, RPL24, RPL26, RPL27, RPL28, RPL29, RPL31, RPL32, RPL35, RPL36, RPL36AL, RPL37, RPL39, RPL39L,
RPL4, RPL41, RPL5, RPL7A, RPL7L1, RPLP0, RPN1, RPN2, RPP25L, RPP30, RPP38, RPP38-DT, RPPH1, RPS10, RPS10-NUDT3, RPS11, RPS12, RPS13, RPS14, RPS15, RPS16, RPS20, RPS21, RPS23, RPS24,
RPS25, RPS26, RPS27, RPS27L, RPS28, RPS29, RPS3, RPS3A, RPS4X, RPS4Y1, RPS5, RPS6, RPS6KA1, RPS6KA4, RPS6KB2, RPS6KC1, RPS7, RPS8, RPSA, RPTOR, RPUSD2, RPUSD3, RPUSD4, RRAGA, RRBP1,
RRM1, RRM2, RRM2B, RRN3, RRP1, RRP1B, RRP36, RRP7BP, RSAD1, RSBN1, RSL1D1, RSL24D1, RSRC2, RSRP1, RTCA, RTF2, RTL5, RTL6, RTL8B, RTL8C, RTN3, RTRAF, RUFY1, RUNDC1, RUSC2,
RUSF1, RUVBL1, RWDD2B, RWDD3, RWDD4, S100A13, S100A16, S1PR2, SACK1D, SACK1G, SACS, SAFB, SAFB2, SAMD1, SAMD10, SAMD8, SAMD9L, SAMHD1, SAMM50, SAMSN1, SAP18, SAP30BP, SAP30L-AS1, SAPCD2, SAR1A,
SAR1B, SARS2, SART1, SASH1, SAT1, SAXO4, SBF2, SBK1, SC5D, SCAF4, SCAI, SCAMP2, SCARNA16, SCARNA2, SCFD1, SCFD2, SCG5, SCN5A, SCN8A, SCN9A, SCRN3, SCUBE3, SDAD1, SDC4, SDCBP,
SDF2, SDF2L1, SDHA, SDHAF1, SDHAF2, SDHAF4, SDHAP1, SDHAP3, SDHB, SDHC, SDSL, SEC16A, SEC22B, SEC22C, SEC23A, SEC23B, SEC23IP, SEC24C, SEC24D, SEC31A, SEC61A1, SEC61B, SEC62, SEH1L, SEL1L3,
SELE, SELENBP1, SELENOI, SELENOK, SELENOS, SELENOT, SELENOW, SEM1, SEMA3C, SEMA4C, SEMA7A, SENP5, SEPHS2, SEPSECS, SEPTIN2, SEPTIN7, SEPTIN7P2, SEPTIN7P9, SERGEF, SERHL2, SERINC1, SERP1, SERPINB1, SERPINB9, SERPINE2,
SERTAD2, SESN2, SETD4, SETX, SEZ6, SF3A1, SF3B1, SF3B3, SGCB, SGF29, SGO1, SGO2, SGPP1, SGSM3, SGTA, SH2B1, SH3BGRL2, SH3BP4, SH3D19, SH3PXD2A, SHC2, SHISA5, SHLD2, SHMT1, SIAH1,
SIAH2, SIK1, SIL1, SIN3B, SIRAL1, SIRT1, SIRT5, SIX1, SIX4, SKA1, SKA3, SKAP2, SKIC3, SKIC8, SKIL, SKP1, SKP2, SLC10A3, SLC12A2, SLC12A9, SLC15A4, SLC16A1, SLC16A10, SLC16A13, SLC18B1,
SLC19A1, SLC19A2, SLC1A5, SLC20A1, SLC20A2, SLC22A17, SLC22A4, SLC23A3, SLC25A16, SLC25A23, SLC25A3, SLC25A32, SLC25A4, SLC25A44, SLC25A45, SLC25A5, SLC25A53, SLC25A6, SLC27A4, SLC29A2, SLC29A3, SLC2A1, SLC2A8, SLC30A6, SLC30A9,
SLC33A1, SLC35A4, SLC35A5, SLC35D2, SLC35E3, SLC35F5, SLC35G1, SLC35G2, SLC39A11, SLC39A14, SLC39A3, SLC39A9, SLC3A2, SLC40A1, SLC47A1, SLC49A4, SLC5A3, SLC5A6, SLC60A2, SLC66A2, SLC66A3, SLC67A2, SLC68A1, SLC71A3P, SLC7A2,
SLC7A5, SLC7A5P1, SLC7A5P2, SLC7A6, SLC7A6OS, SLC7A8, SLC9A1, SLC9A3-OT1, SLC9A5, SLC9A7, SLC9A8, SLC9B1, SLFN11, SLFNL1, SLIRP, SLMO2-ATP5E, SLTM, SLU7, SMAD4, SMAD5, SMAP1, SMAP2, SMARCA1, SMARCA2, SMARCA5,
SMARCE1, SMC1A, SMC2, SMC4, SMC5, SMCO4, SMDT1, SMG1, SMG5, SMG7-AS1, SMG8, SMIM11, SMIM13, SMIM14, SMIM15, SMIM7, SMNDC1, SMOX, SMPD2, SMTN, SMU1, SMURF2, SMYD3, SMYD4, SNAP23,
SNAPC1, SNAPC2, SNCA, SNF8, SNHG1, SNHG10, SNHG11, SNHG12, SNHG15, SNHG32, SNHG5, SNHG6, SNHG7, SNIP1, SNORA13, SNORA16A, SNORA23, SNORA24, SNORA32, SNORA3A, SNORA52, SNORA57, SNORA62, SNORD12C, SNORD28,
SNORD36B, SNORD37, SNORD38B, SNORD42A, SNORD43, SNORD46, SNORD49B, SNORD5, SNORD58B, SNORD60, SNORD61, SNORD96A, SNRNP200, SNRNP40, SNRNP48, SNRNP70, SNRPA, SNRPB2, SNRPD1, SNRPD2, SNRPD3, SNRPF, SNTB2, SNURF, SNX11,
SNX13, SNX18, SNX19, SNX2, SNX24, SNX27, SNX29, SNX3, SNX4, SOCS1, SOCS3, SOCS4, SOCS5, SOD1, SOD2, SORBS1, SOX13, SOX15, SP100, SP140L, SP4, SPA17, SPAG7, SPATA13, SPATA2,
SPATA24, SPATA33, SPATA4, SPATA7, SPATS2, SPCS2, SPECC1, SPECC1L, SPEF2, SPG21, SPG7, SPHK2, SPICE1, SPIDR, SPIN2B, SPIN3, SPIN4, SPOPL, SPR, SPRING1, SPRTN, SPRY2, SPRYD3, SPRYD4, SPTAN1,
SPTBN1, SPTLC1, SPTSSA, SPTY2D1, SRBD1, SRD5A3, SREBF1, SREBF2, SREK1, SRGN, SRP14, SRP19, SRP72, SRP9, SRPK3, SRPRA, SRRD, SRRM1, SRRM2, SRRM3, SRRT, SRSF1, SRSF10, SRSF11, SRSF2,
SRSF6, SRSF9, SRXN1, SS18, SS18L1, SSNA1, SSR2, SSR4P1, SSU72, SSX2IP, ST13, ST6GALNAC2, ST6GALNAC3, ST6GALNAC4, ST6GALNAC6, ST7L, STAG1, STAG3L2, STAG3L3, STAG3L4, STAM, STARD7, STAT2, STEAP2, STEAP3,
STK11IP, STK16, STK17B, STK26, STK32C, STK4, STOML1, STON1, STPG4, STRADB, STRAP, STX11, STX12, STX4, STX5, STXBP2, STYK1, STYX, SUCLA2, SUCLG1, SUCO, SUDS3, SUFU, SUGT1, SUGT1P1,
SUMF1, SUMF2, SUMO1, SUMO2, SUMO3, SUN1, SUOX, SUPT16H, SUPT3H, SUPT4H1, SUPT5H, SUPT6H, SUPV3L1, SURF4, SUZ12, SWI5, SWT1, SYAP1, SYCE1, SYCE3, SYNE4, SYNGR2, SYNJ1, SYNM, SYNPO2,
SYS1, SYS1-DBNDD2, SYT11, SYTL2, SYTL4, SZT2, TAB1, TACO1, TAF11, TAF12, TAF13, TAF15, TAF2, TAF4, TAF4B, TAF6L, TAF7, TAF8, TAGLN, TANC1, TANK, TAOK1, TAOK3, TAPT1, TARBP2,
TARS1, TARS2, TASOR, TASP1, TATDN1, TATDN2, TBC1D13, TBC1D14, TBC1D15, TBC1D17, TBC1D20, TBC1D7, TBC1D8, TBC1D8B, TBC1D9, TBC1D9B, TBCC, TBCD, TBCE, TBCEL, TBX1, TBX18, TCAF2, TCAIM, TCEAL4,
TCEAL9, TCF25, TCF7L1, TCHP, TCIRG1, TCTA, TCTN1, TCTN2, TDG, TEAD1, TEAD4, TECPR2, TEFM, TELO2, TENT2, TENT5C, TEP1, TERF1, TERF2, TERF2IP, TESK2, TESMIN, TET1, TEX10, TEX2,
TEX22, TEX30, TFAM, TFDP1, TFEB, TFIP11, TFPI, TFRC, TGFB1I1, TGFBR1, TGIF2-RAB5IF, TGOLN2, TGS1, THADA, THAP1, THAP11, THAP2, THAP5, THAP6, THAP7, THAP8, THBD, THNSL1, THOC2, THOC5,
THRAP3, THSD1P1, THUMPD3, THYN1, TICAM1, TIE1, TIFA, TIGAR, TIGD1, TIGD5, TIGD7, TIMM10B, TIMM17A, TIMM23, TIMM29, TIMM44, TIMMDC1, TIMP2, TINF2, TIRAP, TJAP1, TK1, TKFC, TLE3, TLE4,
TLL2, TLN1, TLNRD1, TLR3, TLR4, TM2D1, TM2D2, TM2D3, TM7SF2, TM7SF3, TM9SF1, TM9SF3, TMA16, TMA7, TMCC3, TMED10, TMED2, TMED3, TMED7, TMED7-TICAM2, TMED8, TMEFF2, TMEM106B, TMEM107, TMEM115,
TMEM120A, TMEM128, TMEM131, TMEM132A, TMEM134, TMEM135, TMEM138, TMEM141, TMEM14A, TMEM150C, TMEM154, TMEM161A, TMEM161B, TMEM165, TMEM169, TMEM175, TMEM177, TMEM18, TMEM183A, TMEM183BP, TMEM184C, TMEM185B, TMEM198B, TMEM203, TMEM208,
TMEM209, TMEM230, TMEM248, TMEM258, TMEM267, TMEM273, TMEM38B, TMEM39A, TMEM39B, TMEM42, TMEM47, TMEM50B, TMEM53, TMEM54, TMEM68, TMEM70, TMEM74B, TMEM79, TMEM97, TMPO, TMSB15B, TNFRSF10C, TNFRSF10D, TNFRSF1B, TNFSF12,
TNFSF12-TNFSF13, TNFSF18, TNKS2, TNPO3, TNS1, TNS2, TOB2, TOB2P1, TOMM20, TOMM22, TOMM7, TOMM70, TOP1, TOP1MT, TOP2A, TOP3B, TOPBP1, TOPORS, TOR1A, TOR1AIP1, TOR1AIP2, TOR1B, TOR3A, TOR4A, TP53BP2,
TP53INP2, TPCN1, TPCN2, TPD52, TPI1, TPI1P2, TPM1, TPM4, TPR, TPRKB, TPST1, TPX2, TRADD, TRAF2, TRAF3IP2-AS1, TRAF6, TRAFD1, TRAK2, TRAM1L1, TRAP1, TRAPPC1, TRAPPC13, TRAPPC14, TRAPPC2L, TRAPPC4,
TRAPPC5, TRAPPC6B, TRAPPC8, TRIM13, TRIM14, TRIM21, TRIM24, TRIM32, TRIM4, TRIM47, TRIM59, TRIP10, TRIP11, TRIP4, TRIR, TRIT1, TRMO, TRMT1, TRMT10B, TRMT10C, TRMT11, TRMT13, TRMT1L, TRMT44, TRNP1,
TRPC4AP, TRPM7, TSACC, TSC1, TSEN2, TSEN54, TSFM, TSG101, TSKU, TSLIG3B, TSLIG3C, TSN, TSNAX, TSNAX-DISC1, TSPAN13, TSPAN15, TSPAN17, TSPAN2, TSPYL2, TSR2, TSR3, TSSK4, TTC1, TTC17, TTC23,
TTC32, TTC38, TTC4, TTC41P, TTF1, TTLL13, TTPAL, TUBA1A, TUBA1C, TUBB2A, TUBB4B, TUBD1, TUBG2, TUBGCP3, TUBGCP4, TUBGCP5, TUFM, TUFT1, TUT1, TUT7, TVP23B, TWF1, TWF2, TXN, TXN2,
TXNDC11, TXNDC17, TXNDC9, TXNL1, TYSND1, TYW1B, TYW2, U2AF1, U2SURP, UACA, UAP1, UBA1, UBA2, UBA3, UBA52, UBA6, UBA6-DT, UBAC2, UBAC2-AS1, UBALD1, UBAP2, UBAP2L, UBE2A, UBE2B, UBE2D1,
UBE2D3, UBE2F, UBE2F-SCLY, UBE2G2, UBE2N, UBE2Q1, UBE2S, UBE2T, UBE2V2, UBE2W, UBE2Z, UBE3A, UBE3B, UBE3D, UBFD1, UBIAD1, UBL4A, UBL5, UBL7, UBOX5, UBQLN2, UBR1, UBR3, UBR4, UBXN1,
UBXN6, UCHL1, UCHL3, UCKL1, UFL1, UFSP2, UGCG, UGDH, UGGT1, UGGT2, UHRF2, ULBP2, ULBP3, ULK1, UMPS, UNC119, UNC45A, UNC50, UPF1, UPF3A, UPF3B, UQCC1, UQCC5, UQCR11, UQCRB,
UQCRC2, UQCRQ, URB2, URM1, UROD, USE1, USF1, USHBP1, USO1, USP1, USP10, USP16, USP25, USP30, USP31, USP36, USP38, USP39, USP40, USP48, USP53, USP6NL, USP8, USP9X, UTP11,
UTP18, UTP20, UTP25, UVRAG, UVSSA, VAMP1, VAMP2, VANGL1, VASH2, VASN, VBP1, VCF1, VCL, VCPKMT, VDAC1, VDAC3, VDR, VESTAR, VEZT, VILL, VMA12, VMP1, VPS13A, VPS13D, VPS26A,
VPS26C, VPS33A, VPS33B, VPS36, VPS37A, VPS37D, VPS39, VPS41, VPS4B, VPS72, VPS8, VRK2, VSIG10, VTA1, VTI1A, VTI1B, VTN, VTRNA1-1, VTRNA1-2, VTRNA1-3, VWA8, WARS2, WASF3, WASHC2A, WASHC2C,
WASHC4, WASHC5, WASL, WBP2NL, WDFY1, WDHD1, WDR1, WDR18, WDR20, WDR3, WDR31, WDR33, WDR35, WDR4, WDR45, WDR45B, WDR47, WDR48, WDR53, WDR6, WDR70, WDR75, WDR76, WDR83, WDR89,
WDR91, WDR97, WIPF2, WIPI2, WNK3, WNT9A, WRNIP1, WTAP, WWP2, XAF1, XIAP, XPC, XPNPEP1, XPNPEP3, XPO5, XRCC1, XRCC2, XRCC3, XRCC5, XRCC6, XRN1, XRRA1, XTBD1, YAE1, YBEY,
YBX1, YES1, YIPF1, YIPF3, YIPF4, YIPF6, YJU2, YKT6, YLPM1, YPEL1, YPEL2, YPEL5, YRDC, YTHDC2, YTHDF3, YWHAH, YWHAQ, ZBED11, ZBED5, ZBED6, ZBED8, ZBED8L, ZBTB1, ZBTB10, ZBTB11,
ZBTB26, ZBTB3, ZBTB35, ZBTB4, ZBTB41, ZBTB43, ZBTB48, ZBTB49, ZBTB5, ZBTB6, ZBTB7A, ZC2HC1A, ZC3H10, ZC3H11A, ZC3H12C, ZC3H13, ZC3H15, ZC3H3, ZC3H6, ZC3H7B, ZC3HAV1, ZC3HC1, ZCCHC10, ZCCHC17, ZCCHC4,
ZCCHC7, ZCCHC9, ZCRB1, ZDHHC16, ZDHHC17, ZDHHC18, ZDHHC3, ZDHHC4, ZDHHC7, ZEB1, ZEB1-AS1, ZEB2-AS1, ZER1, ZFAND1, ZFAND2A, ZFAT, ZFP14, ZFP36, ZFP36L2, ZFP41, ZFP82, ZFYVE16, ZFYVE21, ZFYVE26, ZFYVE27,
ZGRF1, ZMAT2, ZMIZ1, ZMYM1, ZMYM4, ZNF101, ZNF107, ZNF114, ZNF12, ZNF121, ZNF132, ZNF133, ZNF135, ZNF138, ZNF14, ZNF143, ZNF148, ZNF160, ZNF17, ZNF175, ZNF18, ZNF182, ZNF189, ZNF197, ZNF2,
ZNF202, ZNF205, ZNF207, ZNF212, ZNF214, ZNF219, ZNF22-AS1, ZNF222, ZNF224, ZNF23, ZNF234, ZNF24, ZNF25, ZNF251, ZNF252P, ZNF254, ZNF256, ZNF26, ZNF266, ZNF267, ZNF271P, ZNF273, ZNF277, ZNF280C, ZNF281,
ZNF284, ZNF286A, ZNF292, ZNF296, ZNF3, ZNF300P1, ZNF302, ZNF317, ZNF318, ZNF32, ZNF322, ZNF326, ZNF329, ZNF333, ZNF334, ZNF335, ZNF33A, ZNF33B, ZNF346, ZNF347, ZNF35, ZNF354A, ZNF354B, ZNF362, ZNF382,
ZNF384, ZNF394, ZNF397, ZNF398, ZNF408, ZNF410, ZNF417, ZNF425, ZNF429, ZNF43, ZNF431, ZNF433, ZNF440, ZNF442, ZNF445, ZNF449, ZNF45, ZNF451, ZNF460, ZNF461, ZNF48, ZNF484, ZNF486, ZNF487, ZNF491,
ZNF493, ZNF501, ZNF502, ZNF503, ZNF503-AS2, ZNF510, ZNF511, ZNF512, ZNF518B, ZNF527, ZNF528, ZNF529, ZNF530, ZNF548, ZNF554, ZNF559-ZNF177, ZNF562, ZNF565, ZNF572, ZNF573, ZNF574, ZNF576, ZNF577, ZNF582, ZNF586,
ZNF587, ZNF595, ZNF605, ZNF610, ZNF611, ZNF613, ZNF614, ZNF615, ZNF616, ZNF625, ZNF625-ZNF20, ZNF626, ZNF627, ZNF660, ZNF671, ZNF672, ZNF674, ZNF684, ZNF691, ZNF697, ZNF700, ZNF701, ZNF702P, ZNF703, ZNF706,
ZNF707, ZNF709, ZNF71, ZNF718, ZNF724, ZNF75A, ZNF76, ZNF761, ZNF765, ZNF771, ZNF773, ZNF775, ZNF776, ZNF778, ZNF780A, ZNF780B, ZNF781, ZNF783, ZNF784, ZNF785, ZNF788P, ZNF79, ZNF813, ZNF816, ZNF816-ZNF321P,
ZNF830, ZNF836, ZNF837, ZNF839, ZNF841, ZNF843, ZNF844, ZNF846, ZNF85, ZNF875, ZNF879, ZNF91, ZNF92, ZNF93, ZNHIT1, ZNHIT3, ZNHIT6, ZNRF1, ZRANB2, ZRSR2, ZSCAN12, ZSCAN16, ZSCAN20, ZSCAN21, ZSCAN25,
ZSCAN30, ZSCAN32, ZSCAN9, ZSWIM1, ZSWIM3, ZSWIM7, ZW10, ZWINT
